# E4F1 (E4F transcription factor 1)

Organism: Homo sapiens
Source: ChEA3 tissue library, osteoblast
Content: genes co-expressed with the factor in samples of this tissue

Co-expressed genes (300):
CAPN10, BRAT1, DUS1L, RNF31, STK11, HIP1R, SCRIB, WDR55, ANKS3, TYK2, CCDC142, WDR90, LRRC14, CAPN15, IRF2BP1, RP11-468E2.4, TRAPPC12, PARP14, FBXL19, CDAN1, OGFR, LLGL1, ELMO3, ZNF316, AC009477.7,
PTCD1, MEX3D, FCSK, OGFOD2, RGPD5, HELZ2, KMT5C, TOP3B, ABHD17A, REC8, PPP1R37, ZNF335, LOC440461, PPP6R2, TRIM11, INPP5E, BRF1, PRMT7, ATG2A, TRMT44, CTC-479C5.12, TLNRD1, NLRC5, TRABD, CPSF4,
MAPK12, PGS1, USP19, ASPSCR1, NINL, ZNF500, APBA3, RNF166, PIGQ, SLC2A8, FGF23, DDX55, ING5, DPH7, ANKRD13D, CYBC1, FBXW5, E2F4, AKAP8L, ANKRD9, ANAPC2, PHLDB3, RTEL1-TNFRSF6B, MTA1, STAG3L3,
GTPBP3, KRABD3, CSNK1G2, ZNF76, TP53I13, RAD9A, MTRNR2L3, LETM1, ZFP91-CNTF, CACTIN, XXBAC-BPG246D15.9, EHMT1, CLASRP, GGA1, C8orf82, PDXK, NBPF9, PLEKHM1P1, ARHGEF28, SBNO2, CORO7, SHFL, ARRDC1, IRF9, VSIG10,
EXD3, IER5L, NR2F6, SELENOO, PLEKHJ1, QTRT1, GIGYF1, CROCCP2, FZR1, RHOT2, RP11-467J12.3, TIGD5, TYSND1, RBM14-RBM4, ATAD3B, ZNF839, PARP9, CTBP1, KLHL22, NFKBID, AMDHD2, HMG20B, ARIH2, DUSP4, ZNRF2P1,
MFSD12, ACSF3, LZTS2, CUL9, GPSM1, MIB2, TRMU, DDX11, ADAT3, HOMER3, TJAP1, DHX58, CDK10, ACTR3C, SFXN5, ABHD16B, RP11-574K11.31, WDR73, TRMT2A, C1orf159, NDOR1, MAP3K11, TSC2, PRDM8, NEURL4,
AP5B1, ZBED10P, DUS3L, TAF1C, AKAP8, STK11IP, STARD9, LTO1, ARMC5, TRIM8, FBXL6, REPIN1, IER5, HIC1, AC096664.2, ARHGAP27, POLM, DACT3, RPL26P3, EDC4, MIEF2, SHOX, ZGPAT, SUPT16HP1, ZNF775,
DHX35, ARFRP1, WASH6P, NELFA, INTS1, PPP2R3B, PARP10, ANTKMT, DDX51, ENOSF1, S1PR1, RNF213, SAP25, HOXD13, TAF6L, SSBP4, CRYBG1, KLHL17, PCNX3, YJU2B, CORO6, GAK, GSDMD, GUCD1, DNHD1,
PLIN4, CST5, TFAP4, MUTYH, CTC1, LMBR1L, DHTKD1, PRR5, PIF1, NECAB3, SCAP, STAT2, RPL12P20, GRIN2C, ATG16L2, RNF123, PIM3, ODAD1, DNASE1L2, MRI1, BANP, POLR3E, LRRC61, PNKP, ATG4B,
CYTH2, POLG, RPL7P52, SPG7, DTX3L, RPS6KL1, SIPA1, LINC02210, RRP7BP, USP54, ADCK5, AP5Z1, RPL7P11, RP11-107F6.4, CTC-260F20.3, MIGA2, RILP, SGSM3, PDF, FBF1, LRRC45, EHMT2, SCRN2, SKP2, PDCD7,
AGAP3, RP11-19G24.1, TMEM259, KLHDC4, RP11-80H5.5, SHROOM1, CELF1, ZNF446, INTS11, ABCD4, UBA7, HAGHL, CPSF1, SERPINB9, JUND, EML2, MCOLN2, OBSL1, PELI3, ISL1, DMWD, SLC26A1, MOV10, MAP4K2, WTIP,
SLC34A3, HGS, YDJC, PHKG1, METTL17, FAM229A, CHMP4BP1, AC140076.1, SNRNP70, L3MBTL1, CHTF18, SBF1, PLEKHH3, MXRA8, SH3BP2, LRP5L, C20orf204, PTPRS, PKN1, CTU1, DDX60L, GTPBP1, DGKQ, PSPC1, DEF6
